# GO0031683 g protein beta gamma subunit complex binding

Organism: Mus musculus
Source: miEAA, miRWalk GO mature

microRNAs (18):
- mmu-miR-451a
- mmu-miR-124-3p
- mmu-miR-19b-3p
- mmu-miR-15a-5p
- mmu-miR-541-5p
- mmu-miR-134-5p
- mmu-miR-181a-5p
- mmu-miR-9-5p
- mmu-miR-34b-5p
- mmu-miR-24-3p
- mmu-miR-136-5p
- mmu-miR-149-5p
- mmu-miR-425-5p
- mmu-miR-190a-5p
- mmu-miR-324-3p
- mmu-miR-30e-5p
- mmu-miR-26a-5p
- mmu-let-7b-5p
